Gene list: APC/C:Cdh1 mediated degradation of Cdc20 and other APC/C:Cdh1 targeted proteins in late mitosis/early G1
Species: Homo sapiens
Database: Harmonizome dataset Reactome Pathways
Link: http://www.reactome.org/PathwayBrowser/#/R-HSA-174178
Set type: pathway
Association: protein-pathway associations from curated pathways
Measurement: association by literature curation

Genes (69):
PSMC3, UBE2C, AURKA, AURKB, PSMB3, ANAPC2, CDC20, PSMD11, PSMD14, PSMD8, UBE2D1, PSME2, UBE2E1, RPS27A, PSMB5, UBC, PSME1, ANAPC1, PSMD13, PSMB6, PSMC5, PSMD6, PSMF1, PSMA1, PSMA4,
PSMD9, PSMC6, PSMA3, ANAPC5, PSMD2, PSMB7, PSMA8, PSMA2, FZR1, PSMB10, CDC26, PSMC1, PSMB2, CDC23, ANAPC4, PSMB11, PSMC2, PSMD1, PSME4, UBB, PSMD7, PLK1, PSMA5, PSMD5, PSMB1,
PSMD3, PSMB9, UBA52, PSMA7, PSMD4, PSMB8, SKP2, ANAPC11, CDC16, ANAPC7, PSME3, PSMC4, PSMB4, PSMD12, PTTG1, PSMA6, PSMD10, ANAPC10, CDC27
